nuclear inner membrane organization
Aspergillus nidulans FGSC A4, Gene Ontology annotations

A process that is carried out at the cellular level which results in the assembly, arrangement of constituent parts, or disassembly of the nuclear inner membrane.

Identifier: GO:0071765
Synonyms: nuclear inner membrane organisation
Parent terms: is a nuclear membrane organization
Aspect: biological process
Evidence codes: IBA biological aspect of ancestor; IEA electronic annotation

Genes annotated directly (1):
- ANIA_05735 (uncharacterized protein): involved in, IBA; IEA
